regulation of histone phosphorylation
Homo sapiens, miEAA, miRPathDB GO Biological process mature

microRNAs (4):
hsa-miR-101-3p, hsa-miR-543, hsa-miR-376c-3p, hsa-miR-148a-3p
